Post-transcriptional silencing by small RNAs
Homo sapiens, Harmonizome dataset Reactome Pathways 2014

Link: http://www.reactome.org/PathwayBrowser/#/R-HSA-426496
Set type: pathway

Genes (7):
- TNRC6A (trinucleotide repeat containing adaptor 6A)
- AGO4 (argonaute RISC component 4)
- AGO1 (argonaute RISC component 1)
- TNRC6C (trinucleotide repeat containing adaptor 6C)
- AGO2 (argonaute RISC catalytic component 2)
- AGO3 (argonaute RISC catalytic component 3)
- TNRC6B (trinucleotide repeat containing adaptor 6B)
